microRNA set: DHRS11
Species: Homo sapiens
Database: miEAA, miRTarBase mature

microRNAs (2):
hsa-miR-26b-5p, hsa-miR-296-3p
